Organism: Schizosaccharomyces pombe
Source: PomBase single-locus phenotype annotations

Genes whose perturbation gives this phenotype (2):
- sxa2 (serine carboxypeptidase Sxa2): sxa2(1-460) (partial_amino_acid_deletion, Not assayed or wild type, gel electrophoresis) PMID:10792724; sxa2-563 (partial_amino_acid_deletion, Not assayed or wild type, gel electrophoresis) PMID:10792724; sxa2(1-310) (partial_amino_acid_deletion, Not assayed or wild type, gel electrophoresis) PMID:10792724; 1 more
- pho1 (extracellular acid phosphatase Pho1): pho1-182 (amino_acid_mutation, Not assayed or wild type, gel electrophoresis) PMID:2381421; pho1-232 (amino_acid_mutation, Not assayed or wild type, gel electrophoresis) PMID:2381421; pho1-202 (amino_acid_mutation, Not assayed or wild type, gel electrophoresis) PMID:2381421

Phenotype: abolished protein secretion during vegetative growth
A cellular process phenotype observed in the vegetative growth phase of the life cycle in which protein secretion does not occur.
Identifier: FYPO:0000537
Synonyms: absent protein secretion during vegetative growth; protein secretion abolished during vegetative growth
Parent terms: is a abnormal protein secretion during vegetative growth
